cytoplasmic sequestering of protein
Homo sapiens, miEAA, miRPathDB GO Biological process mature

microRNAs (1):
hsa-miR-1-3p
